ASH1L
Homo sapiens, miEAA, miRTarBase mature

microRNAs (76):
hsa-miR-103a-3p, hsa-miR-107, hsa-miR-1271-5p, hsa-miR-1277-5p, hsa-miR-138-2-3p, hsa-miR-154-5p, hsa-miR-15a-5p, hsa-miR-15b-5p, hsa-miR-16-5p, hsa-miR-17-5p, hsa-miR-183-5p, hsa-miR-185-5p, hsa-miR-190a-3p, hsa-miR-193b-3p, hsa-miR-195-5p, hsa-miR-214-3p, hsa-miR-223-5p, hsa-miR-302f, hsa-miR-3140-3p, hsa-miR-3179, hsa-miR-329-3p, hsa-miR-361-5p, hsa-miR-3619-5p, hsa-miR-362-3p, hsa-miR-3650,
hsa-miR-3665, hsa-miR-374b-3p, hsa-miR-377-3p, hsa-miR-3934-5p, hsa-miR-3941, hsa-miR-424-5p, hsa-miR-4310, hsa-miR-4524a-5p, hsa-miR-4524b-5p, hsa-miR-4696, hsa-miR-4705, hsa-miR-4729, hsa-miR-4760-5p, hsa-miR-4768-5p, hsa-miR-4789-3p, hsa-miR-4789-5p, hsa-miR-497-5p, hsa-miR-5011-5p, hsa-miR-503-5p, hsa-miR-514a-3p, hsa-miR-514b-3p, hsa-miR-548aa, hsa-miR-548ae-3p, hsa-miR-548ah-3p, hsa-miR-548aj-3p,
hsa-miR-548am-3p, hsa-miR-548ap-3p, hsa-miR-548aq-3p, hsa-miR-548j-3p, hsa-miR-548t-3p, hsa-miR-548x-3p, hsa-miR-5692a, hsa-miR-574-5p, hsa-miR-603, hsa-miR-6083, hsa-miR-625-5p, hsa-miR-627-3p, hsa-miR-646, hsa-miR-651-3p, hsa-miR-656-3p, hsa-miR-6833-3p, hsa-miR-6838-5p, hsa-miR-6864-5p, hsa-miR-6867-5p, hsa-miR-7157-5p, hsa-miR-718, hsa-miR-761, hsa-miR-8061, hsa-miR-8485, hsa-miR-877-3p,
hsa-miR-96-5p
